muscle structure development
Drosophila melanogaster, Gene Ontology annotations

The progression of a muscle structure over time, from its formation to its mature state. Muscle structures are contractile cells, tissues or organs that are found in multicellular organisms.

Identifier: GO:0061061
Parent terms: is a animal gross anatomical part developmental process
Child terms with annotated genes: muscle organ development (52); somatic muscle development (115); muscle cell differentiation (116); myoblast differentiation (5)
Aspect: biological process
Evidence codes: IBA biological aspect of ancestor; IEA electronic annotation; IMP mutant phenotype

Genes annotated directly (6):
- CG42319 (uncharacterized protein): involved in, IBA
- Zasp66 (Z band alternatively spliced PDZ-motif protein 66): involved in, IBA
- salm (spalt major): involved in, IEA
- Zasp67 (Z band alternatively spliced PDZ-motif protein 67): involved in, IBA
- ttk (tramtrack): involved in, IEA
- Zasp52 (Z band alternatively spliced PDZ-motif protein 52): involved in, IMP PMID:19603185; IBA

Further genes annotated to more specific terms (220):
abd-A, Abi, Act88F, Actn, akirin, Alh, Alk, Antp, aop, ap, ara, Arf6, Arp3, ast, Atg1, Atg18a, Atg3, atl, ball, bap, blow, br, bru1, bsd, Bsg,
bt, C1GalTA, C3G, CalpA, CanB2, CAP, caup, Ced-12, Cf2, CG11617, CG14260, CG3894, CG5800, CG8578, CG9849, cher, chn, Col4a1, cora, coro, Crk, crp, DAAM, Dg, dia,
dnt, dock, dor, Dr, drl, Dys, E(spl)mdelta-HLH, ebd1, ebd2, ed, EloB, ens, ewg, exd, eya, fliI, fln, flr, fru, Git, Grip, Gug, Gyc76C, hbs, Hem,
His2A:CG31618, His2A:CG33808, His2A:CG33814, His2A:CG33817, His2A:CG33820, His2A:CG33823, His2A:CG33826, His2A:CG33829, His2A:CG33832, His2A:CG33835, His2A:CG33838, His2A:CG33841, His2A:CG33844, His2A:CG33847, His2A:CG33850, His2A:CG33862, His2A:CG33865, HLH54F, hoip, how, hth, htl, hts, if, Ilk,
insc, jeb, Kdm2, Kdm5, Khc, kirre, klar, kn, kon, Kr, l(2)efl, LamC, LanB1, Lasp, lbe, lmd, lms, lola, mas, mask, mbc, mbl, Mef2, mew, Mhc,
mib2, Mical, mir-252, mir-92b, mirr, Mlc2, Mlp84B, MnM, Mp20, Msp300, mys, N, nau, nom, nsl1, numb, Obsc, org-1, Pak3, parvin, pav, pcs, Pkg21D, pll, pnt,
polo, Poxm, Prm, pyr, Rab2, Rab7, Rac1, Rac2, raptor, Ras85D, retn, rhea, robo3, rols, rost, rst, rt, SCAR, Scgbeta, Scgdelta, sd, Sin3A, sing, Six4, siz,
skd, slou, slow, sls, SmD3, Snap29, sns, spdi, Sply, spz, sr, Stat92E, sty, Syx17, ths, tin, Tl, tmod, tn, Tsp, tub, tum, tup, tw, twi,
tx, Ubx, unc-45, up, Vamp7, Vav, vg, vkg, Vps11, Vps39, Vrp1, wap, WASp, wech, wg, Whamy, Wnt2, wupA, zip, zormin
